GO term: RNA endonuclease activity
Species: Aspergillus nidulans FGSC A4
Database: Gene Ontology annotations
Description: Catalysis of the cleavage of ester linkages within ribonucleic acid by creating internal breaks.
Identifier: GO:0004521
Synonyms: endoribonuclease activity
Parent terms: is a endonuclease activity; is a RNA nuclease activity
Child terms with annotated genes: ribonuclease MRP activity (3); tRNA-intron lyase activity (2); RNA endonuclease activity producing 5'-phosphomonoesters, hydrolytic mechanism (40); ribonuclease T2 activity (3); ribonuclease T1 activity (1)
Aspect: molecular function
Evidence codes: IBA biological aspect of ancestor; IEA electronic annotation

Genes annotated directly (3):
- ANIA_01474 (rRNA-processing endoribonuclease): enables, IBA; IEA
- ANIA_08253 (rRNA-binding endoribonuclease): enables, IBA; IEA
- ireA (bifunctional endoribonuclease/protein kinase IRE1): enables, IBA; IEA

Genes annotated directly: enables, IEA (5):
- ANIA_01723 (extracellular guanyl-specific ribonuclease RntA)
- ANIA_03657 (exosome catalytic subunit DIS3)
- ANIA_09207 (putative extracellular guanyl-specific ribonuclease)
- ANIA_10865 (rRNA-processing FCF1 family protein)
- ANIA_11332 (uncharacterized protein)

Genes annotated directly: enables, IBA (10):
ANIA_05040, ANIA_03367, ANIA_06822, ANIA_02185, rny1, ysh1, ANIA_07736, lcl3, ANIA_00242, ANIA_01519

Further genes annotated to more specific terms (44):
ANIA_00190, ANIA_00368, ANIA_00951, ANIA_00967, ANIA_00968, ANIA_00997, ANIA_02252, ANIA_02437, ANIA_02457, ANIA_02616, ANIA_02635, ANIA_02661, ANIA_02670, ANIA_02711, ANIA_02713, ANIA_02724, ANIA_03471, ANIA_03652, ANIA_03980, ANIA_04289, ANIA_04631, ANIA_05114, ANIA_05188, ANIA_05227, ANIA_05253,
ANIA_05408, ANIA_05471, ANIA_06088, ANIA_06251, ANIA_06966, ANIA_07094, ANIA_07977, ANIA_08255, ANIA_08648, ANIA_08794, ANIA_10256, ANIA_10625, ANIA_10632, ANIA_10649, ANIA_10784, ANIA_10846, ANIA_11224, dcl2, rai1
